replication fork processing (GO:0031297)
Caenorhabditis elegans, WormEnrichr library Coexpression Predicted GO Biological Process 2018

Set type: genes predicted for the term from their co-expression with genes already linked to it

Genes (200):
ubr-1 csr-1 cpg-1 sinh-1 dna-2 ego-1 npp-16 pgap-1 rme-2 atl-1 mut-14 C16A11.2 fbf-1 imb-3 hcp-4 immt-2 set-9 smgl-1 scc-3 sin-3 cdc-48.2 ppw-1 rga-3 snpc-1.2 hda-10
ect-2 hpo-9 uba-2 him-3 klp-19 catp-6 ZK973.1 ife-3 efa-6 chl-1 top-3B com-1 cec-7 znfx-1 tbcd-1 cin-4 rde-4 glh-2 smc-4 sqv-5 K12D12.5 msh-2 F44E7.4 ints-2 cep-1
ipla-3 cec-10 orc-1 psme-4 npp-6 vps-18 hrde-1 puf-8 cku-70 zipt-7.1 smgl-2 rod-1 ntl-2.2 parg-1 hcp-1 sdha-2 R05D3.12 gfat-2 fbf-2 rde-1 ima-2 tpp-2 Y49F6B.9 tbc-2 mre-11
icp-1 msh-6 elpc-1 htp-3 polh-1 athp-2 fln-1 wago-4 rpl-11.1 met-2 npp-14 M04F3.5 rcor-1 smg-8 gtf-2H4 egg-5 klp-18 nos-1 F25G6.9 dhc-1 aspm-1 elli-1 hcp-2 cyp-31A2 tat-3
nfx-1 cas-2 ints-1 npp-9 F22G12.4 vha-7 him-6 algn-8 apc-1 egl-45 R05H5.4 spd-1 ced-3 rtel-1 sep-1 ani-2 gla-3 ocrl-1 disl-2 parn-1 rrf-3 wee-1.3 cpb-1 rpn-2 cpb-3
pold-1 npp-15 rad-50 Y57A10A.31 polq-1 eel-1 kca-1 cyn-9 clk-2 him-1 mel-28 tim-1 wrn-1 prde-1 cyp-31A3 xpf-1 exo-3 egg-4 such-1 par-4 mlst-8 lex-1 glp-1 vps-54 rnp-8
nos-3 mrp-4 cye-1 hmg-12 top-3A ima-1 mrp-7 spd-5 coh-3 enu-3.5 gfat-1 drh-3 scc-1 msh-5 cgh-1 zyg-9 coh-4 pole-1 npp-21 ari-1.4 let-99 gly-14 puf-3 npp-3 cdt-2
cpar-1 acly-2 prg-1 xpb-1 gld-1 pms-2 mut-7 xpc-1 inx-22 gex-3 sel-5 vps-35 plk-2 F26F2.7 nmy-2 hira-1 npp-10 apc-17 dog-1 eri-3 ife-5 sart-3 K07E8.7 zwl-1 F52C6.3
